GO term: branched-chain amino acid catabolic process
Species: Xenopus tropicalis
Database: Gene Ontology annotations
Description: The chemical reactions and pathways resulting in the breakdown of amino acids containing a branched carbon skeleton, comprising isoleucine, leucine and valine.
Identifier: GO:0009083
Synonyms: branched chain family amino acid breakdown; branched chain family amino acid catabolic process; branched chain family amino acid catabolism; branched chain family amino acid degradation
Parent terms: is a amino acid catabolic process; is a branched-chain amino acid metabolic process; is a carboxylic acid catabolic process
Child terms with annotated genes: L-isoleucine catabolic process (2); L-leucine catabolic process (6); L-valine catabolic process (5); branched-chain alpha-keto acid decarboxylation to branched-chain acyl-CoA (1)
Aspect: biological process
Evidence codes: IBA biological aspect of ancestor; IEA electronic annotation

Genes annotated directly (3):
- bckdha (branched chain keto acid dehydrogenase E1, alpha polypeptide): involved in, IBA
- bckdhb (branched chain keto acid dehydrogenase E1, beta polypeptide): involved in, IBA
- slc25a44 (solute carrier family 25 member 44): acts upstream of or within, IEA

Further genes annotated to more specific terms (12):
aldh6a1, bcat1, bcat2, dbt, hibadh, hibch, hmgcl, hmgcll1, ivd, LOC100497391, mccc2, XB5906919
